GOBP_POSITIVE_REGULATION_OF_JUN_KINASE_ACTIVITY
Homo sapiens, MSigDB 2026.2.Hs, GO biological process

positive regulation of JUN kinase activity

Exact source: GO:0043507

Members (6):
MAP3K4 MAP3K7 SASH1 TAOK3 TLR6 TRAF2
